Compound: UMBRALISIB
Species: Homo sapiens
Database: Probes & Drugs

Targets (5):
- PIK3CG (phosphatidylinositol-4,5-bisphosphate 3-kinase catalytic subunit gamma): biochemical pActivity 5.85
- ABL1 (ABL proto-oncogene 1, non-receptor tyrosine kinase): inhibitor
- PIK3R1 (phosphoinositide-3-kinase regulatory subunit 1): cellular pActivity 7.65
- PIK3CD (phosphatidylinositol-4,5-bisphosphate 3-kinase catalytic subunit delta): inhibitor; biochemical pActivity 7.86; drug target
- CSNK1E (casein kinase 1 epsilon): inhibitor; biochemical pActivity 5.22; cellular pActivity 5.22
